# Decreased Seminal Vesicle Weight MP:0004910

Organism: Mus musculus
Source: Enrichr library MGI Mammalian Phenotype Level 4 2024
Set type: genes associated with a phenotype
Resource: http://www.informatics.jax.org/

Genes (31):
Pth2, Vip, Bco2, Hsd17b3, Kctd13, Kiss1r, Ccdc62, Akap9, Bcl2l2, Fkbp4, Slc72a1, Fshr, Ghr, Mark2, Plag1, Lep, Prl, Nr5a2, Gata4, Ar, Hmga2, Lhcgr, Six6, Gprc6a, Whrn,
Stx2, Ahr, Bglap, Psap, Vgf, Cdkn1a
